platelet-derived growth factor receptor-ligand complex
Canis lupus familiaris, Gene Ontology annotations

A tetrameric protein complex consisting of two platelet-derived growth factor (PDGF) receptor subunits and two PDGF ligand subunits. Binding of the PDGF ligand dimer to the PDGF receptor in the plasma membrane induces receptor dimerization and activation. PDGFs are involved in a wide variety of signaling processes and are found in all vertebrates. At least two different receptor chains (A and B) and four types of ligand chains (A, B, C, and D) are known forming a wide variety of combinations of receptor-ligand complexes.

Identifier: GO:1990270
Synonyms: PDGF receptor-ligand complex
Parent terms: is a plasma membrane protein complex
Aspect: cellular component
Evidence codes: IEA electronic annotation

Genes annotated directly (1):
- PDGFRA (platelet derived growth factor receptor alpha): part of, IEA
